PMC6416318-41467 2019 8976 MOESM5 ESM.xlsx-DE MS WM vsCON WM down-Unnamed 0
Homo sapiens, Enrichr library Rummagene signatures

Study: PMC6416318
Set type: gene sets mined from supplementary tables of open-access papers
Resource: https://rummagene.com/

Labelled down (48):
- ABCA2 (ATP binding cassette subfamily A member 2)
- ADGRG1 (adhesion G protein-coupled receptor G1)
- ARGLU1 (arginine and glutamate rich 1)
- ARHGAP30 (Rho GTPase activating protein 30)
- ARHGAP9 (Rho GTPase activating protein 9)
- CABP4 (calcium binding protein 4)
- CD300A (CD300a molecule)
- CORO6 (coronin 6)
- CPLX2 (complexin 2)
- CSF1R (colony stimulating factor 1 receptor)
- FCGBP (Fc gamma binding protein)
- FCN1 (ficolin 1)
- FCN2 (ficolin 2)
- GHRL (ghrelin and obestatin prepropeptide)
- GJB6 (gap junction protein beta 6)
- GPR146 (G protein-coupled receptor 146)
- IGSF21 (immunoglobin superfamily member 21)
- KCTD13 (potassium channel tetramerization domain containing 13)
- LCN2 (lipocalin 2)
- LILRA5 (leukocyte immunoglobulin like receptor A5)
- LPCAT4 (lysophosphatidylcholine acyltransferase 4)
- MBLAC2 (metallo-beta-lactamase domain containing 2)
- MRC1 (mannose receptor C-type 1)
- MTG1 (mitochondrial ribosome associated GTPase 1)
- NHLRC3 (NHL repeat containing 3)
- NLRP6 (NLR family pyrin domain containing 6)
- PDCD1LG2 (programmed cell death 1 ligand 2)
- PHETA2 (PH domain containing endocytic trafficking adaptor 2)
- PLB1 (phospholipase B1)
- PLCB2 (phospholipase C beta 2)
- PPP6R2 (protein phosphatase 6 regulatory subunit 2)
- PTPN18 (protein tyrosine phosphatase non-receptor type 18)
- RAB38 (RAB38, member RAS oncogene family)
- RASAL3 (RAS protein activator like 3)
- RHBDF2 (rhomboid 5 homolog 2)
- SIPA1L3 (signal induced proliferation associated 1 like 3)
- SLC12A9 (solute carrier family 12 member 9)
- SLC35E2A (solute carrier family 35 member E2A (pseudogene))
- SLC35E2B (solute carrier family 35 member E2B)
- SLCO2B1 (solute carrier organic anion transporter family member 2B1)
- SMO (smoothened, frizzled class receptor)
- SPATA6 (spermatogenesis associated 6)
- STAB1 (stabilin 1)
- STING1 (stimulator of interferon response cGAMP interactor 1)
- TMEM179B (transmembrane protein 179B)
- UBA7 (ubiquitin like modifier activating enzyme 7)
- VSIG4 (V-set and immunoglobulin domain containing 4)
- XRCC3 (X-ray repair cross complementing 3)
